Organism: Homo sapiens
Source: Harmonizome dataset Pathway Commons Protein-Protein Interactions
Set type: interacting protein
Association: protein-protein associations from low-throughput or high-throughput protein-protein interaction data
Measurement: association by data aggregation

Genes (6):
- PLXND1 (plexin D1)
- PLXNB3 (plexin B3)
- DDX54 (DEAD-box helicase 54)
- HAVCR1 (hepatitis A virus cellular receptor 1)
- PLXNB1 (plexin B1)
- PLXNB2 (plexin B2)

Gene set: SEMA4A
sema domain, immunoglobulin domain (Ig), transmembrane domain (TM) and short cytoplasmic domain, (semaphorin) 4A. This gene encodes a member of the semaphorin family of soluble and transmembrane proteins. Semaphorins are involved in numerous functions, including axon guidance, morphogenesis, carcinogenesis, and immunomodulation. The encoded protein is a single-pass type I membrane protein containing an immunoglobulin-like C2-type domain, a PSI domain and a sema domain. It inhibits axonal extension by providing local signals to specify territories inaccessible for growing axons. It is an activator of T-cell-mediated immunity and suppresses vascular endothelial growth factor (VEGF)-mediated endothelial cell migration and proliferation in vitro and angiogenesis in vivo. Mutations in this gene are associated with retinal degenerative diseases including retinitis pigmentosa type 35 (RP35) and cone-rod dystrophy type 10 (CORD10). Multiple alternatively spliced transcript variants encoding different isoforms have been identified.[provided by RefSeq, Sep 2010] (NCBI Entrez Gene Database, 64218)
Link: http://www.ncbi.nlm.nih.gov/gene/64218
